GO term: L-tyrosine transmembrane transporter activity
Species: Aspergillus nidulans FGSC A4
Database: Gene Ontology annotations
Description: Enables the transfer of L-tyrosine from one side of a membrane to the other. L-tyrosine is 2-amino-3-(4-hydroxyphenyl)propanoic acid.
Identifier: GO:0005302
Synonyms: L-tyrosine permease activity
Parent terms: is a aromatic amino acid transmembrane transporter activity; is a L-amino acid transmembrane transporter activity
Aspect: molecular function
Evidence codes: IBA biological aspect of ancestor; IEA electronic annotation

Genes annotated directly (3):
- ANIA_04477 (putative amino acid transporter): enables, IBA
- ANIA_07777 (putative amino acid transporter): enables, IBA
- ANIA_10338 (putative amino acid transporter): enables, IBA; IEA
